InterPro Predicted Protein Domain Annotations
Organism: Homo sapiens
Source: Harmonizome
Protein domains predicted for gene products based on sequence similarity to known domain signatures

Tex-like protein, HTH domain: SRBD1
Neuropeptide Y2 receptor: NPY2R
Interleukin-1 alpha/beta: IL1A, IL1B, IL36A
Cytochrome c oxidase, subunit Vb: COX5B
Dynein light chain, type 1/2, conserved site: DYNLL1, DYNLL2
Interleukin-33: IL33
DNA/RNA-binding protein Kin17, conserved domain: KIN
Interleukin-1 receptor type 1: IL1R1, IL36R
Histone deacetylase complex subunit SAP30, Sin3 binding domain: SAP30, SAP30L
Adaptor protein Cbl, N-terminal helical: CBL, CBLB, CBLC
Adenosine deaminase/editase: ADAD1, ADAD2, ADAR, ADARB1, ADARB2, ADAT1
Molybdenum cofactor synthesis C-terminal: MOCS1
Ribosomal protein S27e, zinc-binding domain: RPS27, RPS27L
Zinc finger, FCS-type: L3MBTL2, MBTD1, PHC1, PHC2, PHC3
Succinate dehydrogenase/Fumarate reductase, transmembrane subunit: SDHC
Mitochondrial import inner membrane translocase subunit Tim50: TIMM50
Hormone-sensitive lipase, N-terminal: LIPE
DNA polymerase lambda, fingers domain: DNTT, POLB, POLL, POLM
Glycine cleavage T-protein/YgfZ, C-terminal domain: AMT, DMGDH, PDPR, SARDH
Replication factor A, C-terminal: DDIAS, RPA1
Pre-mRNA-splicing factor Cwf15/Cwc15: CWC15
Tumour necrosis factor receptor 17: TNFRSF17
Tex-like domain: SRBD1, SUPT6H
Ribosomal protein S6, eukaryotic: RPS6
Pre-mRNA splicing factor: CWC25
RIO2 kinase winged helix domain, N-terminal: RIOK2
Ribosomal protein L30, N-terminal: RPL7, RPL7L1
Myb-related protein B: MYBL2
WWE domain, subgroup: DTX1, DTX2, DTX4, RNF146
Helicase/SANT-associated, DNA binding: EP400, SMARCA2, SMARCA4, SRCAP
